# cranioectodermal dysplasia 1

Organism: Mus musculus
Source: Alliance of Genome Resources disease annotations
Evidence codes: IEA electronic annotation

A cranioectodermal dysplasia that has material basis in homozygous or compound heterozygous mutation in the IFT122 gene on chromosome 3q21.

Associated genes (1):
- Ift122 (intraflagellar transport 122): implicated via orthology, IEA based on IFT122 (Hsa)

Identifier: DOID:0080803
Synonyms: CED1; Levin syndrome I
Parent terms: is a cranioectodermal dysplasia
